Kinase: VEGFR2 (kinase insert domain receptor)
Species: Homo sapiens
Database: KEA3, The Kinase Library library
Content: substrates predicted from peptide-array kinase motifs

Predicted substrates (77):
- ACLY (ATP citrate lyase)
- ADD2 (adducin 2)
- AHNAK (AHNAK nucleoprotein)
- AK7 (adenylate kinase 7)
- AP2B1 (adaptor related protein complex 2 subunit beta 1)
- ARHGAP30 (Rho GTPase activating protein 30)
- ARHGAP35 (Rho GTPase activating protein 35)
- BCLAF1 (BCL2 associated transcription factor 1)
- CD22 (CD22 molecule)
- CD226 (CD226 molecule)
- CDC42 (cell division cycle 42)
- CIRBP (cold inducible RNA binding protein)
- CSF2RB (colony stimulating factor 2 receptor subunit beta)
- DDR1 (discoidin domain receptor tyrosine kinase 1)
- DDR2 (discoidin domain receptor tyrosine kinase 2)
- DLG1 (discs large MAGUK scaffold protein 1)
- EIF1 (eukaryotic translation initiation factor 1)
- EIF1B (eukaryotic translation initiation factor 1B)
- EIF3I (eukaryotic translation initiation factor 3 subunit I)
- ELMO2 (engulfment and cell motility 2)
- EML4 (EMAP like 4)
- EPPK1 (epiplakin 1)
- ERBIN (erbb2 interacting protein)
- FCHO1 (FCH and mu domain containing endocytic adaptor 1)
- GCSAML (germinal center associated signaling and motility like)
- GTF2F2 (general transcription factor IIF subunit 2)
- GTF2I (general transcription factor IIi)
- HDAC1 (histone deacetylase 1)
- HRH1 (histamine receptor H1)
- IQGAP2 (IQ motif containing GTPase activating protein 2)
- IRS1 (insulin receptor substrate 1)
- IRS2 (insulin receptor substrate 2)
- IRS4 (insulin receptor substrate 4)
- JAK1 (Janus kinase 1)
- JAK2 (Janus kinase 2)
- KCNN1 (potassium calcium-activated channel subfamily N member 1)
- KDR (kinase insert domain receptor)
- LAMTOR1 (late endosomal/lysosomal adaptor, MAPK and MTOR activator 1)
- LAT (linker for activation of T cells)
- LAX1 (lymphocyte transmembrane adaptor 1)
- LPP (LIM domain containing preferred translocation partner in lipoma)
- LPXN (leupaxin)
- LRBA (LPS responsive beige-like anchor protein)
- MPL (MPL proto-oncogene, thrombopoietin receptor)
- NDUFS6 (NADH:ubiquinone oxidoreductase subunit S6)
- NIPSNAP1 (nipsnap homolog 1)
- NOX4 (NADPH oxidase 4)
- NOX5 (NADPH oxidase 5)
- NTRK3 (neurotrophic receptor tyrosine kinase 3)
- PALS1 (protein associated with LIN7 1, MAGUK p55 family member)
- PJA2 (praja ring finger ubiquitin ligase 2)
- PLEKHA6 (pleckstrin homology domain containing A6)
- PLPPR4 (phospholipid phosphatase related 4)
- PM20D2 (peptidase M20 domain containing 2)
- PPP1R12A (protein phosphatase 1 regulatory subunit 12A)
- PPP1R2 (protein phosphatase 1 regulatory inhibitor subunit 2)
- PPP2CA (protein phosphatase 2 catalytic subunit alpha)
- PRDX2 (peroxiredoxin 2)
- PRKCD (protein kinase C delta)
- PTK2B (protein tyrosine kinase 2 beta)
- PTPN11 (protein tyrosine phosphatase non-receptor type 11)
- RAC1 (Rac family small GTPase 1)
- RALGPS2 (Ral GEF with PH domain and SH3 binding motif 2)
- RBM14 (RNA binding motif protein 14)
- RFTN1 (raftlin, lipid raft linker 1)
- RHOA (ras homolog family member A)
- RIN1 (Ras and Rab interactor 1)
- SEC14L2 (SEC14 like lipid binding 2)
- SEC14L3 (SEC14 like lipid binding 3)
- SLC20A2 (solute carrier family 20 member 2)
- SLITRK4 (SLIT and NTRK like family member 4)
- STK4 (serine/threonine kinase 4)
- TGOLN2 (trans-golgi network protein 2)
- TLN1 (talin 1)
- TMOD3 (tropomodulin 3)
- TYK2 (tyrosine kinase 2)
- USP31 (ubiquitin specific peptidase 31)
